Organism: Aspergillus nidulans FGSC A4
Source: Gene Ontology annotations
Aspect: molecular function
Evidence codes: IBA biological aspect of ancestor

Genes annotated directly (1):
- ANIA_04010 (ADP-ribosylglycohydrolase family protein): enables, IBA

GO term: ADP-ribosylserine-[protein] hydrolase activity
Catalysis of the reaction: O-(ADP-D-ribosyl)-L-seryl-[protein] + H2O = ADP-D-ribose + L-seryl-[protein].
Identifier: GO:0140292
Synonyms: ADP-ribosylserine hydrolase activity
Parent terms: is a hydrolase activity, hydrolyzing N-glycosyl compounds; is a catalytic activity, acting on a protein
